Set: ANAPC1
Species: Homo sapiens
Database: Enrichr library BioPlex 2017
Set type: proteins that physically interact with the named protein or belong to its complex
Resource: http://bioplex.hms.harvard.edu/

Genes (14):
- MAGIX (MAGI family member, X-linked)
- GPR156 (G protein-coupled receptor 156)
- L3MBTL1 (L3MBTL histone methyl-lysine binding protein 1)
- KNG1 (kininogen 1)
- ANAPC13 (anaphase promoting complex subunit 13)
- CIMAP3 (ciliary microtubule associated protein 3)
- PENK (proenkephalin)
- ANO6 (anoctamin 6)
- FZR1 (fizzy and cell division cycle 20 related 1)
- HDIP1 (HDAC and MIER1 interacting protein 1)
- CRYL1 (crystallin lambda 1)
- SKP2 (S-phase kinase associated protein 2)
- IQCN (IQ motif containing N)
- CDC16 (cell division cycle 16)
